Set: Arthritis, Reactive
Species: Homo sapiens
Database: Harmonizome dataset HuGE Navigator Gene-Phenotype Associations
Set type: phenotype
Association: gene-phenotype associations by automated GWAS curation
Measurement: genetic association by text-mining

Genes (20):
CCR5, CD14, CYP1A1, HLA-B, HLA-C, HLA-DRB1, IFNG, IL1B, JUN, MTHFR, PSMB8, PSMB9, SLC11A1, SOD2, STAT1, TLR2, TLR4, TNF, TYMS, VDR
